Severe varicella zoster infection
Homo sapiens, Human Phenotype Ontology gene annotations

An unusually severe form of varicella zoster virus (VZV) infection. In the majority of the cases, especially in children, varicella is a very mild infection characterized by skin lesions, low grade fever and malaise. Severe infection is characterized by manifestations including VZV pneumonia, hepatitis, meningitis, and disseminated varicella.

Identifier: HP:0032170
Synonyms: Disseminated herpes zoster; Severe herpes zoster; Severe zoster infection
Parent terms: is a Severe viral infection; is a Unusual VZV infection

Genes with this phenotype in their diseases (16):
- RAC2 (Rac family small GTPase 2): immunodeficiency 73b with defective neutrophil chemotaxis and lymphopenia (OMIM:618986, 1/1)
- ITPR3 (inositol 1,4,5-trisphosphate receptor type 3): immunodeficiency 133 (OMIM:621254, 2/2)
- IRF4 (interferon regulatory factor 4): immunodeficiency 131 (OMIM:621097, 1/1)
- TRAC (T cell receptor alpha constant): TCR-alpha-beta-positive T-cell deficiency (OMIM:615387, 1/2)
- MAGT1 (magnesium transporter 1): X-linked immunodeficiency with magnesium defect, Epstein-Barr virus infection and neoplasia (OMIM:300853, 1/4)
- TGFB1 (transforming growth factor beta 1): inflammatory bowel disease, immunodeficiency, and encephalopathy (OMIM:618213, 1/3)
- DOCK2 (dedicator of cytokinesis 2): DOCK2 deficiency (OMIM:616433, 1/5)
- STAT5B (signal transducer and activator of transcription 5B): Laron syndrome with immunodeficiency (ORPHA:220465, occasional)
- BLM (BLM RecQ like helicase): Bloom syndrome (ORPHA:125, occasional)
- CD70 (CD70 molecule): severe combined immunodeficiency due to CD70 deficiency (OMIM:618261, 1/4)
- SASH3 (SAM and SH3 domain containing 3): immunodeficiency 102 (OMIM:301082, 1/1)
- IL2RA (interleukin 2 receptor subunit alpha): immunodeficiency due to CD25 deficiency (OMIM:606367, 1/1)
- PGM3 (phosphoglucomutase 3): immunodeficiency 23 (OMIM:615816, 1/9)
- FCGR3A (Fc gamma receptor IIIa): autosomal recessive primary immunodeficiency with defective spontaneous natural killer cell cytotoxicity (OMIM:615707, 1/1)
- CD27 (CD27 molecule): lymphoproliferative syndrome 2 (OMIM:615122, 1/17)
- CTPS1 (CTP synthase 1): combined immunodeficiency due to CTPS1 deficiency (OMIM:615897, 3/5)
